DISEASES Curated Gene-Disease Association Evidence Scores
Organism: Homo sapiens
Source: Harmonizome
disease gene evidence scores by manual literature curation

TGFB1 (camurati-engelmann disease; An osteosclerosis that has_material_basis_in mutations in the TGFB1 gene which results_in increased bone density located_in long bone. (Human Disease Ontology, DOID_4997))
ALDH3A2 (sjogren-larsson syndrome; OMIM mapping confirmed by DO. [LS]. (Human Disease Ontology, DOID_14501))
ITPKC (lymphadenitis)
HPRT1, PRPS1 (gout; Hereditary metabolic disorder characterized by recurrent acute arthritis, hyperuricemia and deposition of sodium urate in and around the joints, sometimes with formation of uric acid calculi. (Experimental Factor Ontology, EFO_0004274))
NCSTN, PSEN1, PSENEN (hidradenitis)
BRAF, NPC1, NPC2, SMPD1 (histiocytosis; A lymphatic system disease that is characterized by an excessive number of histiocytes. (Human Disease Ontology, DOID_3405))
D2HGDH, IDH2, L2HGDH, SLC25A1 (2-hydroxyglutaric aciduria; An amino acid metabolic disorder that is an autosomal recessive neurometabolic disorder characterized by the significant elevation of urinary levels of hydroxyglutaric acid causing progressive brain damage. (Human Disease Ontology, DOID_0050573))
VHL (hemangioblastoma)
PRKAR1A (carney complex; An autosomal dominant disease characterized by myxomas, spotty pigmentation of the skin and endocrine overactivity. (Human Disease Ontology, DOID_0050471))
PEX10, PEX12, PEX2 (zellweger syndrome; A peroxisomal disease that is characterized by the reduction or absence of functional peroxisomes in the cells of an individual that has_material_basis_in autosomal recessive inheritance of a mutation in the peroxisome biogenesis factor (PEX) genes. (Human Disease Ontology, DOID_905))
PAX6 (aniridia; OMIM mapping confirmed by DO. [SN]. (Human Disease Ontology, DOID_12271))
ASS1, SLC25A13 (citrullinemia; An urea cycle disorder that involves the accumulation of ammonia in the blood. (Human Disease Ontology, DOID_9273))
COL2A1 (legg-calve-perthes disease; An osteochondrosis that results_in death and fracture located_in hip joint. (Human Disease Ontology, DOID_14415))
ATP7B, PRNP (wilson disease; OMIM mapping confirmed by DO. [SN]. (Human Disease Ontology, DOID_893))
ERCC2, ERCC3, ERCC4, ERCC5, ERCC6, ERCC8 (cockayne syndrome; An autosomal recessive disease that is caused by rare mutations in two DNA excision repair proteins, ERCC-8 and ERCC-6, and characterized by growth failure, impaired development of the nervous system, abnormal sensitivity to sunlight (photosensitivity), and premature aging. (Human Disease Ontology, DOID_2962))
SLC3A1, SLC7A9 (cystinuria; An amino acid metabolic disorder that involves the formation of cystine stones in the kidneys, ureter, and bladder. (Human Disease Ontology, DOID_9266))
CTNS (cystinosis)
BRAF, PTPN11, RAF1 (leopard syndrome; OMIM mapping confirmed by DO. [SN]. (Human Disease Ontology, DOID_14291))
ALAS2, HFE (sideroblastic anemia; An aplastic anemia where the bone marrow produces ringed sideroblasts rather than healthy red blood cells (erythrocytes). (Human Disease Ontology, DOID_8955))
MAN2B1 (alpha-mannosidosis; A lysosomal storage disease that has_material_basis_in deficiency of the alpha-D-manosidase enzyme resulting in the impairment of cell function from a build up of complex sugars derived from glycoproteins in the lysosome. (Human Disease Ontology, DOID_3413))
COL2A1 (spondyloepimetaphyseal dysplasia; An osteochondrodysplasia that results_in abnormalities of bone growth located_in vertebral column, located_in epiphysis, located_in metaphysis. (Human Disease Ontology, DOID_0080027))
IKBKG (bloch-sulzberger syndrome; OMIM mapping confirmed by DO. [SN]. (Human Disease Ontology, DOID_12305))
MTHFR (spina bifida)
SPINK5 (netherton syndrome; OMIM mapping confirmed by DO. [SN]. (Human Disease Ontology, DOID_0050474))
BANK1, BLK, IRF5, PTPN22, STAT4, TNFSF4 (scleroderma; A rheumatic disease and collagen disease that involves the abnormal growth of connective tissue, which supports the skin and internal organs. (Human Disease Ontology, DOID_419))
RB1 (retinoblastoma; A retinal cell cancer and malignant neoplasm of retina and neuroblastoma and neuroendocrine tumors that derives_from the tissues of the retina. (Human Disease Ontology, DOID_768))
SEPTIN9 (amyotrophic neuralgia; OMIM mapping confirmed by DO. [SN]. (Human Disease Ontology, DOID_10383))
FOXC1, ZIC1, ZIC4 (dandy-walker syndrome; OMIM mapping confirmed by DO. [SN]. (Human Disease Ontology, DOID_2785))
GCH1, PAH, PTS, QDPR (phenylketonuria; An amino acid metabolic disorder that is characterized by a mutation in the gene for the hepatic enzyme phenylalanine hydroxylase (PAH), rendering it nonfunctional. (Human Disease Ontology, DOID_9281))
FGFR3 (thanatophoric dysplasia; An osteochondrodysplasia that results_in short arms and legs with excess folds of skin. (Human Disease Ontology, DOID_13481))
